pyruvate metabolism
Homo sapiens, Harmonizome dataset KEGG Pathways

The chemical reactions and pathways involving pyruvate, 2-oxopropanoate. (Gene Ontology, GO_0006090)

Link: http://www.genome.jp/kegg/pathway/hsa/hsa00620.html
Set type: pathway
Association: protein-pathway associations from curated pathways
Measurement: association by literature curation

Genes (41):
ACACA, ACACB, ACAT1, ACAT2, ACOT12, ACSS1, ACSS2, ACYP1, ACYP2, AKR1B1, ALDH1A3, ALDH1B1, ALDH2, ALDH3A1, ALDH3A2, ALDH7A1, ALDH9A1, DLAT, DLD, GLO1, GRHPR, HAGH, HAGHL, LDHA, LDHAL6A,
LDHAL6B, LDHB, LDHC, LDHD, MDH1, MDH2, ME1, ME2, ME3, PC, PCK1, PCK2, PDHA1, PDHA2, PDHB, PKLR
